# regulation of translation at postsynapse

Organism: Danio rerio
Source: Gene Ontology annotations
Aspect: biological process
Evidence codes: IBA biological aspect of ancestor

Any process that regulates translation occurring at the postsynapse.

Genes annotated directly (1):
- eef2k (eukaryotic elongation factor 2 kinase): involved in, IBA

Identifier: GO:0140245
Parent terms: is a regulation of translation at synapse
